# BL8639 (MINK1)

Organism: Homo sapiens
Source: Harmonizome dataset NURSA Protein Complexes
Set type: protein complex
Association: protein-protein complex associations by identification of protein in complex recovered using IP-MS
Measurement: protein complex by immuno-precipitation followed by mass spectrometry

Genes (31):
- TUBB2A (tubulin beta 2A class IIa)
- AGAP3 (ArfGAP with GTPase domain, ankyrin repeat and PH domain 3)
- DSP (desmoplakin)
- TUBA3E (tubulin alpha 3e)
- PPP1R13B (protein phosphatase 1 regulatory subunit 13B)
- FHL3 (four and a half LIM domains 3)
- RACGAP1 (Rac GTPase activating protein 1)
- NIPBL (NIPBL cohesin loading factor)
- LIMCH1 (LIM and calponin homology domains 1)
- HSPA5 (heat shock protein family A (Hsp70) member 5)
- TNIK (TRAF2 and NCK interacting kinase)
- TPR (translocated promoter region, nuclear basket protein)
- DSG1 (desmoglein 1)
- CCDC85C (coiled-coil domain containing 85C)
- LMNA (lamin A/C)
- PDIA3 (protein disulfide isomerase family A member 3)
- MYH9 (myosin heavy chain 9)
- TRIM39 (tripartite motif containing 39)
- TRHDE (thyrotropin releasing hormone degrading enzyme)
- HSPA1B (heat shock protein family A (Hsp70) member 1B)
- EEF1A1 (eukaryotic translation elongation factor 1 alpha 1)
- TRIM26 (tripartite motif containing 26)
- MINK1 (misshapen like kinase 1)
- ACTG1 (actin gamma 1)
- TANC2 (tetratricopeptide repeat, ankyrin repeat and coiled-coil containing 2)
- FLNA (filamin A)
- NADSYN1 (NAD synthetase 1)
- DDX17 (DEAD-box helicase 17)
- CCAR1 (cell division cycle and apoptosis regulator 1)
- HSPA8 (heat shock protein family A (Hsp70) member 8)
- HSPA6 (heat shock protein family A (Hsp70) member 6)
